Disease: glycogen storage disease IXC
Species: Rattus norvegicus
Database: Alliance of Genome Resources disease annotations
Description: A glycogen storage disease IX characterized by autosomal recessive inheritance of hepatomegaly, hypotonia, growth retardation, and liver dysfunction with onset in childhood and improvement of symptoms with age that has material basis in homozygous and compound heterozygous mutation in the PHKG2 gene on chromosome 16p11.
Identifier: DOID:0111043
Synonyms: glycogenosis type 9C; glycogenosis type IXc; glycogen storage disease type 9C; glycogen storage disease type IXc; GSD9C; GSD IXC
Parent terms: is a glycogen storage disease IX; is a autosomal recessive disease
Evidence codes: IEA electronic annotation

Associated genes (1):
- Phkg2 (phosphorylase kinase catalytic subunit gamma 2): implicated via orthology, IEA based on PHKG2 (Hsa)
